Organism: Homo sapiens
Source: Probes & Drugs

Targets (5):
- CRBN (cereblon): cellular pActivity 6.76
- HDAC1 (histone deacetylase 1): biochemical pActivity 6.76; cellular pActivity 6.76
- HDAC2 (histone deacetylase 2): biochemical pActivity 6.61; cellular pActivity 6.61
- HDAC3 (histone deacetylase 3): biochemical pActivity 6.8; cellular pActivity 6.8
- HDAC6 (histone deacetylase 6): biochemical pActivity 7.57; cellular pActivity 7.57

Compound: PD155827
